Set: 16273092-TableS1b
Species: Homo sapiens
Database: Harmonizome dataset GeneSigDB Published Gene Signatures
Study: PMID:16273092
Link: http://genesigdb.org/genesigdb/signaturedetail.jsp?signatureId=16273092-TableS1b
Set type: PubMedID
Association: gene-PubMedID associations by PubMedID of publication reporting gene signature
Measurement: association by data aggregation

Genes (241):
PHTF2, BCL2L11, SNORA32, CDC20B, TSHZ1, ARFGEF3, PHF10, ALDH5A1, CIZ1, LRP4, SREBF1, TMEM97, STRA13, KDM4B, SBK1, FERMT1, SCNN1A, LRIG1, IL1B, PLPP3, SRSF6, ANKRD18A, SRSF7, GPR27, SFMBT1,
DONSON, TRIM3, METTL21A, CCNE1, ANKH, MYB, ABCC10, DNAJC9, ATRNL1, SHROOM1, GINS1, ADCY3, DDAH1, RTN4R, ZNF195, NR2F1, EEF1A2, CDKN1C, KISS1R, BCOR, SLC30A4, RDH13, MANEAL, SNORA48, FGF9,
RETREG1, ZNF275, DTL, ABCB10, TLCD3A, GSE1, CRELD2, UBE2QL1, ENO2, NETO2, RIPPLY3, RPS6, ADGRB2, SHANK3, CHD7, POLE2, POFUT4, CIBAR1P1, TFDP1, TMEM200B, PUM3, GNAS, SAC3D1, CDKN2A, NEFL,
HACE1, AKR1B1, PER1, PKN3, SLC16A6, CXXC5, ZDHHC23, KCTD15, TLCD1, CHST2, TMEM214, NASP, RUNX3, PEG10, CD83, AP1S2, NUP155, DCLRE1B, FAM222A, TM6SF1, FAM171A1, KDM2B, PWP1, LYPD6, DIS3L,
CSPG5, TMEM106C, RECQL4, MRAS, TSPAN5, CDKN2C, CEP78, NIN, ENTPD1, FEN1, NEMF, DCK, USPL1, RAB26, E2F7, RBM25, KCTD6, ZBTB42, GLRB, KANK2, SAMD1, RPA1, TMEM158, TAF1D, NFATC3,
NHERF1, SMIM43, CCNO, SLC35G1, CHST1, TBC1D9, TMEM43, DVL3, PFKFB3, RAB15, FBXO21, GPR137B, TENT5A, NCKIPSD, RAVER2, CAMK2N1, CHST7, PSIP1, PXYLP1, SMAD6, SNORD80, SIN3B, IL17RB, CCNE2, NIPA1,
POLE, EPHX4, UGT8, DGKQ, EPHA2, CCND3, LIN7B, TNFAIP3, ZNF703, PTCH1, MDN1, CAMKK2, MMP15, MBOAT1, FAXC, INO80C, ABHD15, INSR, TAF4, PCOLCE2, CDK19, C6orf136, CRY1, EML6, FZD1,
FOXQ1, CHML, ZNF236, ATAD2, PCNA, INHBB, TEAD4, GKAP1, NAT9, WIPI2, SSX2IP, TPPP, DYM, ZWINT, PIN1, DPY19L1, SLC27A3, REEP1, KHDRBS3, TIAM1, HELLS, TNC, SNORD58C, SOX12, TRIM7,
EPB41L4A, EZH2, SH3BGR, FANCA, ABCG2, B4GALT6, ZNF367, NOL4L, ARHGAP8, JPH1, SLC25A12, PLCL2, MACIR, WNT5A, PDE8A, HECA, TMOD2, SCN8A, PTGS1, ANKRD18B, RASEF, GNAL, PHF2, GCH1, HEY1,
PLXND1, AKT1, CMPK2, AK4, MFHAS1, FGFR3, RRAGD, SYNM, FRAT1, EPB41L4B, CEBPA, SOBP, SIX5, PRRG4, STXBP1, BRI3BP
